Organism: Saccharomyces cerevisiae S288C
Source: Saccharomyces Genome Database phenotype annotations

Genes whose perturbation gives this phenotype (19):
- AKR1 (palmitoyltransferase AKR1): null, homozygous diploid PMID:34573294
- API2 (Api2p): null, classical genetics, alpha-factor, decreased low-affinity Ca2+ influx PMID:12878605
- BNI1 (formin BNI1): null, classical genetics, alpha-factor, decreased low-affinity Ca2+ influx PMID:12878605
- CCH1 (calcium channel protein CCH1): null, classical genetics PMID:9343395; null, classical genetics, aluminum chloride (100μg/ml), AlCl3 treatment does not alter the uptake of Ca2+ in the null mutant in contrast to wt cells that di PMID:41427904
- CNB1 (calcineurin regulatory subunit B): null, classical genetics, aluminum chloride (100μg/ml), AlCl3 treatment significantly decreases the content of Ca2+ in the null mutant in contrast to to wt  PMID:41427904
- ECM7 (Ecm7p): null, classical genetics, Calcium update measured after exposure to alpha-factor, tunicamycin, or miconazole in the presence a PMID:21252230
- ERG3 (C-5 sterol desaturase): null, homozygous diploid PMID:34573294
- FAR1 (cyclin-dependent protein serine/threonine kinase inhibiting protein FAR1): null, classical genetics, alpha-factor, decreased low-affinity Ca2+ influx PMID:12878605
- FIG1 (Fig1p): null, classical genetics, alpha-factor, decreased low-affinity Ca2+ influx PMID:12878605
- FUS1 (Fus1p): null, classical genetics, alpha-factor, decreased low-affinity Ca2+ influx PMID:12878605
- FUS2 (Fus2p): null, classical genetics, alpha-factor, decreased low-affinity Ca2+ influx PMID:12878605
- FUS3 (mitogen-activated serine/threonine-protein kinase FUS3): null, classical genetics, alpha-factor, decreased low-affinity Ca2+ influx PMID:12878605
- MID1 (Mid1p): null, classical genetics PMID:7526155; null, classical genetics PMID:9343395; reduction of function, classical genetics PMID:16202999; 3 more
- PEA2 (Pea2p): null, classical genetics, alpha-factor, decreased low-affinity Ca2+ influx PMID:12878605
- PMC1 (calcium-transporting ATPase PMC1): overexpression, classical genetics, treated with Al3+, increase in cytosolic Ca2+ levels following treatment with Al3+ is reduced in the null mutant PMID:21698264
- RVS161 (amphiphysin-like protein RVS161): null, classical genetics, alpha-factor, decreased low-affinity Ca2+ influx PMID:12878605
- SPA2 (Spa2p): null, classical genetics, alpha-factor, decreased low-affinity Ca2+ influx PMID:12878605; null, classical genetics PMID:16087740; overexpression, classical genetics PMID:16087740
- SRF1 (phospholipase D regulator): null, classical genetics, alpha-factor, decreased low-affinity Ca2+ influx PMID:12878605
- VCX1 (Vcx1p): null, classical genetics PMID:8668190; null, classical genetics PMID:8628289

Phenotype: chemical compound accumulation: decreased (calcium(2+))
Parent terms: is a chemical compound accumulation: decreased
